Organism: Homo sapiens
Source: Harmonizome dataset PFOCR Pathway Figure Associations 2024
Set type: pathway
Association: protein-pathway associations extracted from figures in published literature
Measurement: association by literature curation

Genes (8):
TSC2, PTEN, TSC1, IRS1, MTOR, RICTOR, PDK1, EGFR

Gene list: PMC3012004__F2
Sites of action for inhibitors and shRNAs in the EGFR-PI3K-Akt-mTOR pathway (Pathway Figure Optical Character Recognition, )
Study: PMC3012004
Link: https://pfocr.wikipathways.org/figures/PMC3012004__F2.html
